Organism: Drosophila melanogaster
Source: Gene Ontology annotations
Aspect: biological process
Evidence codes: IBA biological aspect of ancestor; IC inferred by curator; IDA direct assay; IEA electronic annotation; IGI genetic interaction; IMP mutant phenotype; ISS sequence or structural similarity; NAS non-traceable author statement; TAS traceable author statement

Genes annotated directly (76):
- pic (piccolo): involved in, TAS PMID:18381890; IBA
- rdx (roadkill): involved in, IDA PMID:26263855; IBA; IEA
- Rpn11 (Regulatory particle non-ATPase 11): involved in, IC PMID:14652013; IMP PMID:15899868; IMP PMID:19075009; NAS PMID:19581588; 2 more
- Ube3a (Ubiquitin protein ligase E3A): involved in, IGI with Rpn10 PMID:24292889; IDA PMID:27232889
- Rpn13 (Regulatory particle non-ATPase 13): involved in, IC PMID:14652013; NAS PMID:19581588
- morgue (modifier of rpr and grim, ubiquitously expressed): involved in, IMP PMID:12021768
- TER94 (Transitional endoplasmic reticulum 94): involved in, IGI with sordd1 PMID:33137101; IBA
- Cul3 (Cullin 3): involved in, IDA PMID:26263855; IGI with gcl PMID:28743001; IBA; IEA
- Prosbeta4 (Proteasome beta4 subunit): involved in, IC PMID:14652013; NAS PMID:19581588; IMP PMID:23800266; IBA
- Prosbeta2 (Proteasome beta2 subunit): involved in, IC PMID:14652013; NAS PMID:19581588; IMP PMID:23800266; ISS; 1 more
- CkIalpha (Casein kinase Ialpha): involved in, NAS PMID:24931405
- Fbw5 (F-box and WD repeat domain containing 5): involved in, TAS PMID:18381890
- KLHL18 (Kelch like family member 18): involved in, IDA PMID:26263855; IBA
- Apc (APC-like): involved in, NAS PMID:24931405
- Rpn3 (Regulatory particle non-ATPase 3): involved in, IC PMID:14652013; NAS PMID:19581588
- Prosbeta5 (Proteasome beta5 subunit): involved in, IC PMID:14652013; NAS PMID:19581588; IMP PMID:23800266; ISS; 1 more
- Rpn9 (Regulatory particle non-ATPase 9): involved in, IC PMID:14652013; NAS PMID:19581588
- PI31 (Proteasome inhibitor 31 kDa): involved in, IEA
- Axn (Axin): involved in, NAS PMID:24931405
- Prosalpha2 (Proteasome alpha2 subunit): involved in, IC PMID:14652013; NAS PMID:19581588; IMP PMID:23800266; IBA
- Dora (Dorado): involved in, ISS
- dbo (diablo): involved in, IDA PMID:26263855; IBA; IEA
- Rpn2 (Regulatory particle non-ATPase 2): involved in, IMP PMID:11739392; IC PMID:14652013; NAS PMID:19581588; IMP PMID:23800266; 2 more
- Prosalpha7 (Proteasome alpha7 subunit): involved in, IC PMID:14652013; NAS PMID:19581588; IMP PMID:23800266; IBA
- Usp14 (Ubiquitin specific protease 14): involved in, IEA
- Keap1 (Keap1): involved in, IDA PMID:26263855; IBA
- STUB1 (STIP1 homology and U-box containing protein 1): involved in, IBA; ISS PMID:10330192
- Rpt3 (Regulatory particle triple-A ATPase 3): involved in, IC PMID:14652013; NAS PMID:19581588; IBA
- Rpt5 (Regulatory particle triple-A ATPase 5): involved in, IMP PMID:11739392; IC PMID:14652013; NAS PMID:19581588; IMP PMID:23800266; 1 more
- CG12084 (uncharacterized protein): involved in, IMP PMID:41115069
- Roc2 (Regulator of cullins 2): involved in, IEA
- Trim9 (Tripartite motif containing 9): involved in, ISS PMID:21338947
- Rpn1 (Regulatory particle non-ATPase 1): involved in, IC PMID:14652013; NAS PMID:19581588; IMP PMID:23800266; IBA; 1 more
- Prosalpha3 (Proteasome alpha3 subunit): involved in, IC PMID:14652013; NAS PMID:19581588; IBA
- Npl4 (Nuclear protein localization 4): involved in, IBA; IEA
- Prosalpha5 (Proteasome alpha5 subunit): involved in, IMP PMID:11739392; IC PMID:14652013; NAS PMID:19581588; IMP PMID:23800266; 2 more
- Rpn7 (Regulatory particle non-ATPase 7): involved in, IC PMID:14652013; NAS PMID:19581588; IMP PMID:23800266; IBA
- dnr1 (defense repressor 1): involved in, IDA (has input Dredd; part of negative regulation of peptidoglycan recognition protein signaling pathway) PMID:18775745
- phyl (phyllopod): involved in, IDA (has input ttk) PMID:9267027
- CG17019 (uncharacterized protein): involved in, IMP PMID:30247505; IBA
- POSH (Plenty of SH3s): involved in, IGI with Bruce PMID:37699871
- Apc2 (Adenomatous polyposis coli 2): involved in, NAS PMID:24931405
- ebi (ebi): involved in, IMP PMID:27702784
- Rnf146 (Ring finger protein 146): involved in, IMP PMID:36222503
- Pomp (pomp): involved in, IMP PMID:23800266
- gcl (germ cell-less): involved in, IDA PMID:28743001
- Bruce (BIR repeat containing ubiquitin-conjugating enzyme): involved in, IGI with POSH PMID:37699871
- Usp5 (Ubiquitin specific protease 5): involved in, IMP PMID:25152394
- Cul4 (Cullin 4): involved in, IDA PMID:31857346; IBA; IEA
- Rpn8 (Regulatory particle non-ATPase 8): involved in, IC PMID:14652013; NAS PMID:19581588; IMP PMID:23800266; IMP PMID:41083131; 1 more
- Uch-L5 (Ubiquitin carboxy-terminal hydrolase L5): involved in, IC PMID:14652013; NAS PMID:19581588
- Rpn10 (Regulatory particle non-ATPase 10): involved in, IMP PMID:12584246; IC PMID:14652013; NAS PMID:19581588; IGI with Ube3a PMID:24292889; 2 more
- Prosalpha1R (Proteasome alpha1 subunit-related): involved in, IMP PMID:23800266; ISS
- DCAF12 (DDB1 and CUL4 associated factor 12): involved in, IDA PMID:30670470; IDA PMID:31857346
- Sem1 (Suppressor of exocyst mutations 1): involved in, ISS
- Rpt1 (Regulatory particle triple-A ATPase 1): involved in, IMP PMID:11739392; IC PMID:14652013; NAS PMID:19581588; IMP PMID:23800266; 1 more
- Prosalpha1 (Proteasome alpha1 subunit): involved in, IC PMID:14652013; NAS PMID:19581588; IMP PMID:23800266; IBA
- sgg (shaggy): involved in, NAS PMID:24931405
- dx (deltex): involved in, IMP (has input arm) PMID:38900140; IBA
- Rpn6 (Regulatory particle non-ATPase 6): involved in, IC PMID:14652013; NAS PMID:19581588
- Prosbeta7 (Proteasome beta7 subunit): involved in, IC PMID:14652013; NAS PMID:19581588; IBA
- Rpt4 (Regulatory particle triple-A ATPase 4): involved in, IC PMID:14652013; NAS PMID:19581588; IMP PMID:23800266; IBA
- Prosalpha4 (Proteasome alpha4 subunit): involved in, IC PMID:14652013; NAS PMID:19581588; IBA
- Rpn5 (Regulatory particle non-ATPase 5): involved in, IC PMID:14652013; NAS PMID:19581588
- Ufd1 (Ubiquitin fusion-degradation 1-like): involved in, IGI with sordd1 PMID:33137101
- Ubc6 (Ubiquitin conjugating enzyme 6): involved in, IMP PMID:21205821; IBA
- sina (seven in absentia): involved in, IDA (has input ttk) PMID:9267027; IBA
- Prosbeta3 (Proteasome beta3 subunit): involved in, IC PMID:14652013; NAS PMID:19581588; IMP PMID:23800266; IEA; 1 more
- Rpt2 (Regulatory particle triple-A ATPase 2): involved in, IMP PMID:11739392; IC PMID:14652013; NAS PMID:19581588; IBA
- Bre1 (Bre1): involved in, IMP PMID:38655201
- Rpn12 (Regulatory particle non-ATPase 12): involved in, IMP PMID:11739392; IC PMID:14652013; NAS PMID:19581588; IGI with sordd1 PMID:33137101; 1 more
- Prosbeta1 (Proteasome beta1 subunit): involved in, IC PMID:14652013; NAS PMID:19581588; ISS; IBA
- Prosalpha6 (Proteasome alpha6 subunit): involved in, IC PMID:14652013; NAS PMID:19581588; IBA
- Rpt6 (Regulatory particle triple-A ATPase 6): involved in, IMP PMID:11739392; IC PMID:14652013; NAS PMID:19581588; IMP PMID:23800266; 1 more
- CG7275 (uncharacterized protein): involved in, ISS
- Prosbeta6 (Proteasome beta6 subunit): involved in, IC PMID:14652013; NAS PMID:19581588; IMP PMID:23800266; IBA

Genes annotated directly: involved in, IBA (57):
- ctrip (circadian trip)
- FBXO11 (F-box protein 11)
- CG40045 (uncharacterized protein)
- gus (gustavus)
- sip3 (septin interacting protein 3)
- dgrn (degringolade)
- Trc8 (TRC8 ring finger protein)
- sinah (sina homologue)
- tn (thin)
- CG11275 (uncharacterized protein)
- Plap (Phospholipase A2 activator protein)
- CG7694 (uncharacterized protein)
- Ubc87F (Ubiquitin conjugating enzyme 87F)
- CG9426 (uncharacterized protein)
- CG12010 (uncharacterized protein)
- ohgt (ohgata)
- Fem-1 (Fem-1)
- CG15286 (uncharacterized protein)
- CG42585 (uncharacterized protein)
- Prosbeta4R2 (Proteasome beta4 subunit-related 2)
- Su(dx) (Suppressor of deltex)
- SP555 (SP555)
- CG31642 (uncharacterized protein)
- CG31835 (uncharacterized protein)
- Vhl (von Hippel-Lindau)
- CG15097 (uncharacterized protein)
- Kcmf1 (Potassium channel modulatory factor 1)
- dah (discontinuous actin hexagon)
- CG2681 (uncharacterized protein)
- CG8892 (uncharacterized protein)
- CG9945 (uncharacterized protein)
- CG1317 (uncharacterized protein)
- CG7058 (uncharacterized protein)
- inc (insomniac)
- CG7611 (uncharacterized protein)
- CG10516 (uncharacterized protein)
- RanBPM (Ran-binding protein M)
- Rpn12R (Regulatory particle non-ATPase 12-related)
- p47 (p47)
- CG42383 (uncharacterized protein)
- klhl10 (kelch like family member 10)
- CG6966 (uncharacterized protein)
- l(2)dtl (lethal-(2)-denticleless)
- CG43058 (uncharacterized protein)
- Iru (Iruka)
- CG3526 (uncharacterized protein)
- Fsn (F-box synaptic protein)
- Ufd4 (Ubiquitin fusion-degradation 4-like)
- Smurf (SMAD specific E3 ubiquitin protein ligase)
- CG30094 (uncharacterized protein)
- CG7220 (uncharacterized protein)
- Pat1 (Protein interacting with APP tail-1)
- Prosbeta4R1 (Proteasome beta4 subunit-related 1)
- CG17754 (uncharacterized protein)
- CG12795 (uncharacterized protein)
- kel (kelch)
- Prosalpha6T (Proteasome alpha6 subunit, Testis-specific)

Genes annotated directly: involved in, ISS; IBA (13):
- Prosbeta5R2 (Proteasome beta5 subunit-related 2)
- CG18467 (uncharacterized protein)
- CG14435 (uncharacterized protein)
- Prosalpha4T1 (Proteasome alpha4 subunit, Testis-specific 1)
- Rpt6R (Regulatory particle triple-A ATPase 6-related)
- Prosbeta2R2 (Proteasome beta2 subunit-related 2)
- Rpt4R (Regulatory particle triple-A ATPase 4-related)
- Prosalpha3T (Proteasome alpha3 subunit, Testis-specific)
- Rpt3R (Regulatory particle triple-A ATPase 3-related)
- Prosalpha4T2 (Proteasome alpha4 subunit, Testis-specific 2)
- Prosbeta5R1 (Proteasome beta5 subunit-related 1)
- Prosbeta2R1 (Proteasome beta2 subunit-related 1)
- m-cup (mann-cup)

Genes annotated directly: involved in, IEA; IBA (4):
- CG10694 (uncharacterized protein)
- Kaz (Katazuke)
- Rad23 (Rad23)
- Sou (Souji)

Complexes and other annotated entities (3):
- 26S proteasome complex: involved in, NAS PMID:19581588
- Beta-catenin destruction complex, Apc variant: involved in, NAS PMID:24931405
- Beta-catenin destruction complex, Apc2 variant: involved in, NAS PMID:24931405

Further genes annotated to more specific terms (89):
ago, APC10, APC4, APC7, Ate1, bard, Cdc16, Cdc23, Cdc27, CG11044, CG11658, CG11710, CG12099, CG12402, CG12520, CG13085, CG13088, CG13766, CG14316, CG14891, CG14937, CG15412, CG15800, CG2247, CG30466,
CG31633, CG32085, CG32221, CG33969, CG34025, CG3457, CG43089, CG4661, CG4911, CG5003, CG5199, CG5961, CG7148, CG7707, CG8188, CG8272, CG9003, CG9316, Cks30A, Clbn, cort, Cul1, Cul2, Cul5, Cul6,
dmpd, eff, EloB, Fbl6, Fbxl4, Fbxl7, Fbxo42, FipoQ, fsd, fzr, fzr2, fzy, ida, jet, Kdm2, lmgA, Ltn1, mi, mr, Ntan1, ntc, pall, poe, Ppa, Rca1,
Roc1a, RYBP, shtd, Skp2, SkpA, SkpB, SkpC, SkpD, SkpE, SkpF, slmb, Ubr1, Ubr3, vih

GO term: proteasome-mediated ubiquitin-dependent protein catabolic process
The chemical reactions and pathways resulting in the breakdown of a protein or peptide by hydrolysis of its peptide bonds, initiated by the covalent attachment of ubiquitin, and mediated by the proteasome.
Identifier: GO:0043161
Synonyms: proteasomal pathway; proteasomal ubiquitin-dependent protein breakdown; proteasomal ubiquitin-dependent protein catabolic process; proteasomal ubiquitin-dependent protein catabolism; proteasomal ubiquitin-dependent protein degradation
Parent terms: is a ubiquitin-dependent protein catabolic process; is a proteasomal protein catabolic process
Child terms with annotated genes: anaphase-promoting complex-dependent catabolic process (19); SCF-dependent proteasomal ubiquitin-dependent protein catabolic process (63); ubiquitin-dependent protein catabolic process via the N-end rule pathway (5); nuclear protein quality control by the ubiquitin-proteasome system (1); ubiquitin-dependent protein catabolic process via the C-end degron rule pathway (2); ribosome-associated ubiquitin-dependent protein catabolic process (4)
